GO term: nuclear vitamin D receptor binding
Species: Rattus norvegicus
Database: Gene Ontology annotations
Description: Binding to a nuclear vitamin D receptor, a nuclear receptor that mediates the action of vitamin D by binding DNA and controlling the transcription of hormone-sensitive genes.
Identifier: GO:0042809
Synonyms: VDR binding
Parent terms: is a nuclear receptor binding
Aspect: molecular function
Evidence codes: IDA direct assay; IEA electronic annotation; IPI physical interaction; ISO sequence orthology

Genes annotated directly (5):
- Taf7 (TATA-box binding protein associated factor 7): enables, IEA; ISO
- Ncoa6 (nuclear receptor coactivator 6): enables, IPI with RGD:619561 PMID:10866662
- Med1 (mediator complex subunit 1): enables, IDA PMID:17786964; IEA; ISO
- Hr (HR, lysine demethylase and nuclear receptor corepressor): enables, IPI with RGD:619561 PMID:12847098
- Rxrb (retinoid X receptor beta): enables, IDA PMID:1662118

Genes annotated directly: enables, ISO (4):
- Rxra (retinoid X receptor alpha)
- Snw1 (SNW domain containing 1)
- Taf11 (TATA-box binding protein associated factor 11)
- Tob2 (transducer of ERBB2, 2)
